Organism: Homo sapiens
Source: Gene Ontology annotations
Aspect: biological process
Evidence codes: IBA biological aspect of ancestor; IDA direct assay; IEA electronic annotation; IMP mutant phenotype; ISS sequence or structural similarity; NAS non-traceable author statement; TAS traceable author statement

Genes annotated directly (23):
- ANXA2 (annexin A2): involved in, NAS PMID:22940583
- CADPS (calcium dependent secretion activator): involved in, IBA
- CADPS2 (calcium dependent secretion activator 2): involved in, IBA
- CLASP1 (cytoplasmic linker associated protein 1): involved in, IMP (occurs in epithelial cell) PMID:24859005; IEA
- CLASP2 (cytoplasmic linker associated protein 2): involved in, IMP (occurs in epithelial cell; occurs in focal adhesion; part of vesicle-mediated transport) PMID:24859005; IEA
- EXPH5 (exophilin 5): involved in, IMP PMID:19966785; IBA
- FGA (fibrinogen alpha chain): involved in, IDA PMID:19193866
- FGB (fibrinogen beta chain): involved in, IDA PMID:19193866
- FGG (fibrinogen gamma chain): involved in, IDA PMID:19193866
- MC5R (melanocortin 5 receptor): involved in, ISS; IEA
- POMC (proopiomelanocortin): involved in, ISS
- RAB27A (RAB27A, member RAS oncogene family): involved in, IMP PMID:19966785; IBA; IEA
- RAB27B (RAB27B, member RAS oncogene family): involved in, IMP PMID:19966785; IBA; IEA
- RAB2B (RAB2B, member RAS oncogene family): involved in, IMP PMID:19966785; IBA
- RAB3A (RAB3A, member RAS oncogene family): involved in, TAS PMID:15217342
- RAB5A (RAB5A, member RAS oncogene family): involved in, IMP PMID:19966785
- RAB9A (RAB9A, member RAS oncogene family): involved in, IMP PMID:19966785
- RUFY4 (RUN and FYVE domain containing 4): involved in, ISS; IEA
- S100A10 (S100 calcium binding protein A10): involved in, NAS PMID:22940583
- SNCA (synuclein alpha): involved in, IMP PMID:30404828
- STXBP5 (syntaxin binding protein 5): involved in, ISS
- SYTL4 (synaptotagmin like 4): involved in, IMP PMID:19966785
- UNC13D (unc-13 homolog D): involved in, IMP PMID:15548590; IMP PMID:19966785

Genes annotated directly: involved in, IEA (4):
PRKCA, STX1A, STXBP1, CARTPT

Complexes and other annotated entities (2):
- Amyloid-beta protein 42 oligomeric complex: involved in, IDA (occurs in hippocampal neuron) PMID:25390368
- Annexin A2 - S100-A10 complex: involved in, NAS PMID:22940583

Further genes annotated to more specific terms (54):
ADORA3, AP1G1, ATP13A2, CACNA1B, CD160, CD177, CHMP2A, DOC2A, DOC2B, F2RL1, FGR, GAB2, GATA1, GATA2, HGS, HLA-F, HYAL3, IFNG, ITGAM, ITGB2, KCNB1, KLRC2, LAMP1, NLGN1, PDCD6IP,
PLA2G3, PPP3CA, RAB15, RAB3D, RAB7A, RPH3A, RPH3AL, SCAMP5, SDC1, SDC4, SDCBP, SLC4A8, SMPD3, SNF8, SNX4, SPHK2, STAM, STX4, SYT1, SYT10, SYT4, SYT7, TAC1, TSG101, VAMP7,
VAMP8, VPS4A, VPS4B, ZP3

GO term: positive regulation of exocytosis
Any process that activates or increases the frequency, rate or extent of exocytosis.
Identifier: GO:0045921
Synonyms: up regulation of exocytosis; up-regulation of exocytosis; upregulation of exocytosis
Parent terms: is a regulation of exocytosis; is a positive regulation of secretion by cell
Regulates: positively regulates exocytosis
Child terms with annotated genes: positive regulation of regulated secretory pathway (44); positive regulation of constitutive secretory pathway (1); positive regulation of exosomal secretion (15)
